Phenotype: metacarpal bone hypoplasia
Species: Mus musculus
Database: Mouse Genome Informatics, Mammalian Phenotype annotations of single-gene genotypes
Description: decrease in the number of normal cells in normal arrangement in the metacarpal bones, typically resulting in decreased size
Identifier: MP:0004637
Synonyms: hypoplastic metacarpal bones
Parent terms: is a abnormal metacarpal bone morphology

Genes whose perturbation gives this phenotype (1):
- Sall1 (spalt like transcription factor 1): Sall1<tm1Mrau>/Sall1<tm1Mrau> PMID:12915476
